Organism: Macaca mulatta
Source: Gene Ontology annotations
Aspect: biological process
Evidence codes: IEA electronic annotation

Genes annotated directly (1):
- CCL5: involved in, IEA

GO term: chemokine (C-C motif) ligand 5 signaling pathway
The series of molecular signals initiated by chemokine CCL5 binding to its receptor on the surface of a target cell, and ending with the regulation of a downstream cellular process, e.g. transcription.
Identifier: GO:0035689
Synonyms: CCL5-mediated signaling pathway; chemokine (C-C motif) ligand 5 signalling pathway; RANTES-mediated signaling pathway
Parent terms: is a chemokine-mediated signaling pathway
